cortex bone disorders
Homo sapiens, DisGeNET, all sources

UMLS: C0595905
Class: Disease or Syndrome

Score below 0.1, mostly text-mined (13):
- ALDH1A1 (aldehyde dehydrogenase 1 family member A1)
- CTNNB1 (catenin beta 1)
- DRD1 (dopamine receptor D1)
- DRD2 (dopamine receptor D2)
- IL1B (interleukin 1 beta)
- POMC (proopiomelanocortin)
- POU5F1 (POU class 5 homeobox 1)
- TLR4 (toll like receptor 4)
- TNF (tumor necrosis factor)
- LGR5 (leucine rich repeat containing G protein-coupled receptor 5)
- PINK1 (PTEN induced kinase 1)
- POU5F1P3 (POU class 5 homeobox 1 pseudogene 3)
- POU5F1P4 (POU class 5 homeobox 1 pseudogene 4)
